# glucocorticoid biosynthetic process

Organism: Xenopus tropicalis
Source: Gene Ontology annotations
Aspect: biological process
Evidence codes: IBA biological aspect of ancestor

The chemical reactions and pathways resulting in the formation of glucocorticoids, hormonal C21 corticosteroids synthesized from cholesterol.

Genes annotated directly: involved in, IBA (9):
cyp11a1, cyp24a1, cyp27a1, cyp27a1.3, cyp27c1, il17d, LOC100496967, LOC101731070, LOC116407844

Identifier: GO:0006704
Synonyms: glucocorticoid anabolism; glucocorticoid biosynthesis; glucocorticoid formation; glucocorticoid synthesis
Parent terms: is a glucocorticoid metabolic process; is a steroid hormone biosynthetic process
